Organism: Drosophila melanogaster
Source: FlyBase gene groups

Members (1):
- CG33181 (uncharacterized protein)

Gene group: Slc41 family of magnesium ion transporters (SLC41)
Identifier: FBgg0000668
Parent terms: subgroup of Transmembrane carrier proteins (SLC)
